Organism: Homo sapiens
Source: Harmonizome dataset GAD High Level Gene-Disease Associations
Set type: disease
Association: gene-disease associations curated from genetic association studies
Measurement: genetic association by data aggregation from genome-wide association and other genetic association studies

Genes (734):
APOE, IL6, ACE, IL10, IL1B, AR, PON1, TNF, VDR, COL9A2, MTHFR, IGF1R, EDNRB, HSPA1A, SOD2, SQOR, IFNG, COL9A3, IL1A, SERPINE1, KL, HLCS, MTTP, SIRT3, GSTM1,
GSTP1, IL2, PPARG, COL2A1, KCNS3, TRPS1, MMP3, CDK8, HSPA1L, APOC3, COL1A1, SIRT1, HMOX1, PDLIM5, AVEN, KCNAB1, TP53, GSTT1, PCDH15, SRD5A2, KLK3, IGF2, CD83, IL4R, FLRT2,
SLC6A4, TBX18, FAS, IL1RN, CDH10, SHC1, ESR1, APOB, NRXN1, GPC6, NOS3, GPC5, ABCB1, LRP1B, CCN3, ZNF277, TTN, PIK3CB, CSMD1, PPARGC1A, CHIT1, SELENOP, AGT, IL19, SOD3,
CAT, ADRB2, MROH8, IL36R, NDUFC2, LPL, COMT, APOC1, SHBG, CDKN2A, HSPA1B, GSTO1, PIK3CG, GSTO2, COL6A3, EGF, DGKI, WRN, C3, GPX1, UCP2, ACTN3, NEK3, CDH4, CYP2D6,
SEMA5A, FMR1, TGFB1, CBS, COL11A2, ASTN2, MPO, CRYAB, ZCCHC2, TSN, MSTN, PRNP, FN1, IRS1, FOXO1, GRIN2B, LEP, IQGAP2, VEGFA, CHORDC1, TH, HIVEP3, PPARA, IL1R1, HRK,
LTF, AFF2, FASLG, ITGB3, TRPM3, TXNDC5, DCBLD1, GFRA2, CELF4, MAPRE2, HMGXB4, GCLC, PRICKLE1, CPNE6, PON2, HTT, PVT1, SPINK5, PPP1R9A, CARD10, ACTG1, TRA, COBL, EFNA5, JUNB,
NEK1, CUL4A, FGL1, GIP, ADAMTS5, CDH9, FUCA2, DNASE1L3, FUCA1, ESRRG, POLA2, SLC5A1, ASF1A, CSNK1D, BIRC8, BIRC6, BIRC5, HIBADH, H2BC13, H2BC10, TNFAIP3, ARHGEF11, ARHGEF12, CAD, ARSA,
ARSB, HEXB, FBLN2, TGFB2, NR2C2, FBXO5, NDUFA9, NDUFA8, NDUFA3, MINPP1, SPP1, GLRA2, C1orf21, PER3, GAPDH, SLC3A1, MKI67, ATF6, F7, CYP1B1, IRS2, ROBO2, CXCL8, GCKR, NDUFA6,
NDUFA7, DNASE1, CASP8, DNAJC1, CDKN2B, GSTM3, GSTM4, GSTM5, MCM4, IL5RA, ATXN1, LEPR, NOD2, TPD52, LAMC1, CASP7, OLFM3, CASP9, CNTNAP2, BLZF1, IRAK2, LMO4, UCP3, NCOR2, SIRT5,
SNAP25, DIRAS2, CTNNB1, LBP, DLAT, GABRA4, NEU2, NEU3, PML, OLIG3, GFAP, NUDT6, APOA4, SLC16A7, HIF1A, IL17RD, BACE1, TSHB, CASP10, IQGAP3, TXNRD1, TXNRD2, CNTN5, CNTN1, PTK2B,
IL16, PRG4, MS4A3, KDR, TEP1, TAF1C, LAMA3, NDUFV3, GPM6A, HSPA12A, HSPA12B, MRPS30, SLC35A5, GDF3, ZMPSTE24, PCK1, ORC1, ORC3, ID2, ID4, SORL1, IDE, CYYR1, SAA2, MSH6,
FRK, CSTF2T, IL7R, PCDH11X, CP, C7, PPM1E, AATF, KCND2, ELOVL6, GOT2, NDUFB10, OTOR, DPP6, DPP4, FMO5, SLC2A2, DUSP6, RBL2, MTR, PDE4D, RAG1, PARVA, GPX4, FAM167A-AS1,
CMA1, GLP1R, SLC2A9, UGT1A10, HSPA4, HSPA5, HSPA6, HSPA2, PDCD6IP, THBS4, SERPING1, KAT6A, HSPA8, PPP2R2B, RPL28, RPS9, BLM, IL38, GCA, RPN2, TMEM260, NTHL1, SUCLG2, MAL2, DNMT3B,
NDUFV1, FLG, NDUFS8, NDUFS7, NDUFS6, NDUFS5, NDUFS4, DNMT3A, PRKAG1, NDUFA10, UNG, LTBP4, PTPRK, PTPRO, GGT1, CDC6, PRKAG3, NDUFS3, NDUFS2, NDRG1, FLT3, LHCGR, HRH1, HRH4, CAMK4,
ABCC4, AGTR1, EIF2AK3, PIGL, NDUFS1, GBE1, PPP1R15A, ERBB3, SYCP1, CARS1, OVGP1, MLH1, RHOBTB3, VIM, RUNX2, MC1R, GZMH, GZMB, ECI2, TLR4, TLR6, TLR1, ESR2, A2M, GSS,
CCR5, ATP5PB, STK24, SPARCL1, NDUFAB1, GLP2R, CCS, CMAHP, IL3, CXCL14, CUL3, FCGR2A, SMARCA2, GAS2, GLYCTK, PIK3C3, AGL, ING1, IL17RB, IL4, IL7, RPL15, PRKCQ, SUPT3H, HAPLN1,
ICE1, STXBP4, GSR, MEFV, IL33R, EMP1, TLR10, TNFRSF10A, DRD2, DRD4, OR1E1, AEBP2, DDI2, RFC5, ITSN2, CDH13, CDH11, BECN1, ZFPM2, PFKM, TMEM131L, ERCC2, IL13, IL18, CHI3L1,
LINC00314, CHRNA3, CHRNA4, PDHX, MSRA, MAPT, MAP4, MAP7, FOXM1, GDAP2, HELQ, PMCHL1, COL17A1, ADARB1, ADARB2, IFRD1, PRDM5, SST, STIM2, MATN2, MUS81, SWAP70, GTSE1, PMM2, PLAU,
TGFA, GABRB3, ZBP1, DPT, CNTF, MATN1, NANS, MFGE8, DMD, CLIC6, KERA, APC, APP, HDAC9, PSMD2, KCNMA1, WFDC9, IL20RA, TNP2, LARGE1, FBP2, F2RL2, H4C3, ABL2, GML,
CAMK2A, KLHL8, CACNA2D1, TP53BP2, DLL1, CYP1A1, MCM8, KLF6, JAK3, PCMT1, LRP2, H6PD, RIPK2, WWOX, HLA-A, HFE, SERPINB2, OSR1, FTL, ADCY1, GSTZ1, NAT2, NOTCH1, PHYH, INSL5,
IQCN, WIF1, MPC1, ADGRL1, ADGRL3, C4B, LAMB1, CCNA2, ATP5F1C, DDIT3, DLGAP1, CFB, CPEB3, RLF, BCL2A1, CHST8, SUGCT, DENND2B, SETBP1, PPT1, ENO3, SMPD2, SYT1, ADRA2B, ADRA2A,
RPL12, TCOF1, ITGA11, CRADD, GSTA3, GSTA2, GSTA1, GSTA5, GSTA4, RETN, NT5C1B, TXN2, AGER, UVSSA, CLYBL, NRDE2, FGB, PLCL2, CYP3A5, TF, GLRB, GPR61, CTSS, CTSZ, H1-5,
H1-1, H1-4, CD27, RGS6, DCC, DCN, ATXN8OS, H1-2, COX7A2L, CTSG, CTSD, CTSH, WWP2, FUT2, FANCA, FANCE, LHX4, LSAMP, LMNA, NDUFB9, GRM3, DSPP, TRAF3, TRAF1, GALNT17,
TSC2, GALC, GALT, DYRK2, TWIST1, EXOC4, SGCZ, ECPAS, TOP2A, TOP2B, TSHR, CYP17A1, TPO, ADAMTS12, PRDX1, PRDX2, NEUROD6, SLC25A27, PSEN1, NLRP3, GALNT8, IL17F, POLG, TXK, NRG1,
HMGA2, PRDX3, PRDX4, PRDX5, TCF4, MANBA, DBH, APOA1, APOA5, TXN, AOX1, CRYGB, IL6R, MMP20, MMP25, ADH4, ADH7, CHD7, RASSF1, COQ7, COL15A1, TTLL1, MAD1L1, NDUFV2, GMNN,
S100A7, SLC35B1, FERD3L, CDKN1B, LGALS3, LGALS8, DNAJA1, SCN8A, ABCA1, OSMR, ARHGEF28, TENM4, DNAH11, NDUFB5, NDUFB7, NCK1, FBN2, DNAJA3, SP2, GYS2, BDNF, PEG3, PLXNA2, GSTT2, STK31,
NDUFB8, RARRES1, MMP1, SP100, ABCA13, SLC24A2, TARBP1, BAG6, BAG3, PDGFRA, ZWINT, TIMP3, IPO9, MMP7, MMP9, MMP8, GLRX, CHRM2, CHRM5, MT1A, GABPB2, ACLY, IL12A, PDCD4, ME3,
ATP5PO, GBA3, HTR2A, HS3ST1, NEK4, MAGEF1, APOD, LALBA, GABRP, FOSB, HMOX2, TAF1, HSPB2, CYP19A1, SETMAR, GNG4, KRT19, INSR, DNAH6, DIDO1, DNAJB1, NELL1, GABRG1, GABRG2, LHB,
GPNMB, DNAJB2, CHIA, PYGB, EGLN3, MMP16, PGM3, PGM1, GRIP1, MST1R, OSER1, PYGL, IL10RB, BIN2, CHAF1A, MMUT, PDE5A, NOS2, NOS1, CLCA1, TNFRSF10B, FGF14, MAN2B1, COL5A1, CETP,
KCNH5, FHIT, ANKRD7, NCAM2, PIK3R1, PTBP2, GALNT13, PARP1, NPAS3

Gene list: aging
A developmental process that is a deterioration and loss of function over time. Aging includes loss of functions such as resistance to disease, homeostasis, and fertility, as well as wear and tear. Aging includes cellular senescence, but is more inclusive. May precede death (GO:0016265) and may succeed developmental maturation (GO:0021700). (Gene Ontology, GO_0007568)
